# positive regulation of cellular response to amino acid starvation

Organism: Candida albicans SC5314
Source: Gene Ontology annotations
Aspect: biological process
Evidence codes: IBA biological aspect of ancestor

Any process that activates or increases the frequency, rate or extent of cellular response to amino acid starvation.

Genes annotated directly (1):
- GCN4 (amino acid starvation-responsive transcription factor): involved in, IBA

Identifier: GO:1903833
Synonyms: up regulation of cellular response to amino acid starvation; up-regulation of cellular response to amino acid starvation; upregulation of cellular response to amino acid starvation
Parent terms: is a positive regulation of response to nutrient levels; is a positive regulation of cellular process; is a regulation of cellular response to amino acid starvation
Regulates: positively regulates cellular response to amino acid starvation
